OR5H1 (Homo sapiens): relations recorded in curated interaction databases

OR5H1 interacts with ATG9A (BioGRID) [PMID 33961781]; ATP5MC2 (BioGRID) [PMID 33961781]; MINDY1 (BioGRID) [PMID 33961781]; MOB2 (IntAct/BioGRID) [PMID 32296183]; RBFOX3 (BioGRID) [PMID 33961781]; RHBDD1 (BioGRID) [PMID 33961781]; SLC4A2 (BioGRID) [PMID 33961781]; TBC1D24 (BioGRID) [PMID 33961781].